# {asthma, susceptibility to}

Organism: Homo sapiens
Source: Harmonizome dataset OMIM Gene-Disease Associations
Set type: phenotype
Association: gene-phenotype associations by literature evidence for phenotype-causing gene mutations
Measurement: association by literature curation

Genes (8):
CCL11, HLA-G, HNMT, IL12B, IL13, PLA2G7, SCGB3A2, TNF

Link: http://www.omim.org/entry/600807
